Organism: Candida parapsilosis CDC317
Source: Gene Ontology annotations
Aspect: molecular function
Evidence codes: IEA electronic annotation

Genes annotated directly (1):
- SSK2: enables, IEA

GO term: MAP kinase kinase kinase kinase activity
Catalysis of the phosphorylation of serine and threonine residues in a mitogen-activated protein kinase kinase kinase (MAPKKK), resulting in activation of MAPKKK. MAPKKK signaling pathways relay, amplify and integrate signals from the plasma membrane to the nucleus in response to a diverse range of extracellular stimuli.
Identifier: GO:0008349
Synonyms: MAP4K activity; MAPKKKK
Parent terms: is a protein serine/threonine kinase activity
